Organism: Homo sapiens
Source: miEAA, NPInter mature

microRNAs (1):
hsa-miR-106a-3p

microRNA set: CTD-2001E22.2
